Organism: Homo sapiens
Source: Harmonizome dataset COMPARTMENTS Text-mining Protein Localization Evidence Scores 2025
Set type: cellular component
Association: protein-cellular component associations from automated text-mining of biomedical literature
Measurement: association by text-mining

Genes (976):
EZR PPP1R9B MSN ICAM1 RDX SELPLG ITGB2 RHOA CDC42 TLN1 MYH14 CXCL12 TLN2 WAS CD44 ITGAL VAV1 SELL ICAM3 CCL21 CD4 ZAP70 ICAM2 CCL19 CD8A
LCK DOCK2 FN1 AKT1 FERMT3 RAC2 SELENOP CCR7 CXCR4 VCAM1 CD28 IL2 CFL2 PTPRC ITGAM ARHGEF2 LCP2 SCRIB WASF2 SRC SYK RASSF3 RABIF PIP5K1C VCL
TIAM1 KCNN4 CD69 SELE PIK3CG IFNG TNF FLNA FLOT2 STIM1 CLSTN1 CCR5 CXCR2 DOCK8 DIABLO NCKAP1L PIK3CB HCLS1 PIK3CA ORAI1 PRKCZ PLCG1 PREX1 PTK2B F11R
CTTN MYH9 ARHGEF11 FYN APBB1IP LOC124905743 STK10 FLOT1 ROCK1 WASL FCGR3B RAP1A ARHGEF1 ZNF395 CD2 PRKCQ RASGRP1 PTEN NHERF1 SPNS1 ITGAX MCF2 FMNL1 RHOC AOC3
CD80 CXCL1 PLEK2 FBF1 KRT76 SYTL5 PECAM1 PLEK TRPM7 ITGA4 FPR1 ARHGDIA CD247 CCL5 CXCR3 CORO1A IL4 GLG1 GZMB IL1B JAM3 GNA13 CCL3 CXCL2 SWAP70
CXCL8 CD99L2 RHOG CD86 DEF6 LIMK1 POTEF IL10 PIP5K1B TRIP10 GNA12 RHOB CD34 CCR2 ARHGDIB SYTL1 FOXP3 TGFB1 MYL2 CDH5 WIPF1 ARHGDIG ARAP3 PSTPIP1 TOX4
CCL2 NCK1 FGR FSCN1 CXCL13 BCR FYB1 PLCB2 CD58 ITGB1 ELANE MX2 ARHGAP24 IQGAP1 SIGLEC1 SLC25A40 PAG1 CTLA4 CSF2 RAB27A IL6 DOCK1 CALM3 CD19 LYN
GSN UNC13D SCIN CD99 RAP1B TLR4 ARHGEF6 SEPTIN7 FLNB FNBP1 IL15 HCK CXCR5 LAMP1 CSK SKAP1 PCNT CALML6 CALML4 CALML5 CALML3 FLNC GAPDH SLAMF7 MX1
P2RX4 ADAM17 SLCO6A1 RASGRP2 DGKZ CSF3 FUT7 CD81 SLAMF1 PXDNL PIK3C3 RHOH KCNA3 PXDN ARHGEF12 DBNL VAV2 VASP CD40 EGF LYVE1 ARPC1B ITK MAPK3 CTSG
MYLK3 MADCAM1 MMP9 DNM1L CD47 ITIH4 CPA5 SYNGAP1 PRKACG PROM1 CXCL10 ITGA2B NTAN1 ACTN1 PRKACB RHOT1 SDC1 RALGDS CLIP1 FCGR2A CD63 SERPINA4 CD276 CCL4 RTKN
STMN1 SHARPIN LRPAP1 ORAI2 MTOR ACKR2 EPB41 DNM2 PFN1 SEPTIN6 IL17F SUCLG2 PODXL CTSZ CD40LG PTK2 PLCG2 DGKA PSMA7 SYT7 STIM2 CX3CR1 PFN4 CD9 UTRN
RHOF PFN3 TBX21 CCL27 ROCK2 CXCR1 NCAM1 MPO CSF1 FASLG HAX1 LPAR2 CX3CL1 ERVW-1 ESAM RACK1 DOCK10 MRC1 ARHGEF28 MYO9B RAB11A CD38 VAV3 EPRS1 ITGAE
INF2 SPACA3 INPP5D IL5 PIP4K2A CCL25 FZR1 PTPN11 PVR IL7 CDH17 ENAM ANXA5 ARF6 SRGAP2 FCGR2B CAV1 FCER1G CD209 TSPAN4 MARCKS RAPH1 TJP1 CCL20 AMBN
GMIP SH2D1B WHAMM CD274 PDPN CD48 CCR1 RAB21 MYC GRB2 ARHGAP1 CRK FASN CRKL MYO1G IL1A PPAN-P2RY11 CARD11 AMPH MYO1F TYROBP RHOT2 ORAI3 DIAPH1 RHOU
PF4 CYBB TIAM2 CTSK ARPC2 TLR2 CYTH1 PTK6 KLRK1 DPYSL2 RPH3A CEACAM8 MYH10 CBL VTN CTNNB1 MAPRE3 KIF13B ITPR1 MYL9 AKAP9 CD300LG CYFIP2 ARHGAP22 ARRB2
PLD2 VTI1B SEPTIN1 PATJ ITGAD PPP1R12A LEFTY1 MPRIP LTB4R SSH1 JAM2 PALS1 CCR9 EXOC7 PGAP1 PARD3 AKAP13 MMP14 LMF2 DPEP1 PRKD1 JMY BRK1 PDXP ARHGAP35
CRB3 RHOV PLCB3 SEPTIN9 PIKFYVE CXCL11 PLEKHB1 NHERF2 TRPM4 THY1 WASF1 RAB3D S1PR1 NUMB ARHGAP19 BAIAP2 RAG2 KIDINS220 SH2D1A CSF1R CORO7-PAM16 RASA3 ALCAM BCAR1 GZMA
HOMER3 CCL22 NUMBL STAT3 P2RY12 DIAPH3 FPR2 NEDD9 ITGB3 CD82 SLC24A4 ARRB1 PI3 PRTN3 TINAGL1 CD59 PLCD1 TRPC1 SNX27 KITLG CXCL9 CD37 CD3E MYL12B SEPTIN11
HCST RND3 TFRC ITPR3 HOXB8 ANXA1 IL7R TREM1 CR1 KIF20B IRF4 PPP1R42 ENPP2 CHN1 GP1BA ANLN KIT CCR3 PTPRB ENTPD1 NF2 RAPGEF2 ITGA2 PI4KA TMEM123
ADAM10 P2RY2 SNX20 ARPC3 CD5 DCTN2 CARMIL2 BIN1 C5AR1 JAML STOM TSTD1 DNAH8 CYCS H2BC21 TRPC3 MRTFA CD27 AIF1 PRKCB KLRD1 FCAR ADGRE2 RAB5A IL3
HIF1A ITGA5 NCF1 RAB27B RHOBTB1 ITGB1BP1 VWF ABL1 INPPL1 PTPN6 TNFRSF1A GNAQ FHOD1 CD68 IL13 CDC42BPA SEPTIN3 BST2 EOMES PLAUR INS STK24 HMGB1 SDF2 CD46
PLP1 DHX8 RAB13 PADI4 BTK IFT20 KCNN3 MYD88 HDAC6 ADAM8 ERV3-1 CCL11 CXCR6 NECTIN2 SYT2 MFN2 SEMA3A CD33 MPZ RHOJ SOS1 IGSF8 TEK LSP1 SAMHD1
NFKB1 ABI1 KLRC1 ERVFRD-1 ARHGAP15 ICOS SMURF1 FUT4 H3C7 PLEKHA2 ACKR1 ACTN2 CAPN2 MAP4K1 PKN2 CCL17 CD163 LTF STK38 ADD1 H3-7 TNFRSF9 SNPH TNIP1 H3C13
H3-5 H3-4 PRKCA LYST CCR8 JUN ELMO1 FCGR1A STX11 H3-3B BCL10 DLG1 RHOQ HAVCR2 ISL1 ADCY9 LPAR1 CLEC5A PLXNA1 ADORA3 PHPT1 RHOD WDR1 ITGA1 PPBP
MAPK1 CLEC1B KIF4A CD24 AZU1 TFPI FMNL2 VPS72 SEPTIN4 CCR6 PF4V1 TLR9 DIAPH2 PAX6 CCRL2 KIR3DL2 CD177 NOTCH1 NT5E GPR132 MYO1E PROC ACTN3 CXCL5 RAG1
STK4 ARHGEF7 PDCD1 CD83 L1CAM PRKD2 ICAM4 CR2 DOCK3 ATOH7 TNFRSF4 CAPZA2 ILK NCKAP1 CSNK1D DNAAF19 SH3PXD2A C3 SEPTIN10 SRF SYTL3 THAP4 WASF3 GLIS2 CD226
CASP3 GDI2 MMP2 IL18 LMNB1 GRK2 SPIRE1 FNBP1L IL3RA TMOD4 CTSC P2RY10 LPAR4 INPP4A STRIP2 EGFR FLT3 CIDEB MPG KLRG1 LAMTOR2 FUT9 RALA LRRD1 FLT3LG
FAM107B EEA1 CHIT1 PODXL2 SLC2A1 CD84 LAMTOR1 CAPZA1 FIS1 STX7 VAMP7 CD55 LIMK2 TRPM2 CD93 CD53 ERCC2 COPS3 MFF NUDC SEPTIN5 SLC5A12 GATA3 ADRB2 CLIP3
PPP1CB TRPC6 PIP5K1A ARPC5 STXBP2 BCL6 ARHGAP5 MMP8 CEACAM1 GRAP2 CXXC1 STK26 SNAP23 CRTAM TMX2 P2RY4 AURKB TP53 ST3GAL6 ADGRE5 PRKD3 TNFSF4 ARF3 CD22 DOCK5
CNTRL YWHAQ GMFG ZRANB1 OCIAD1 PHGDH P2RY6 SIGLEC6 ERLN PMEL ZNF665 MAP7 NME2 TLR7 ACP4 SEPTIN8 KCNJ2 BSG WNT5A RAP1GAP LYZ ADCY10 CD7 CLCF1 RNASE1
FGF13 CENPE RAB19 LY75-CD302 SYNE3 CPA2 KDR CHIA PPP1CC CCDC88B NODAL TMOD1 LOX HPRT1 AQP3 MFN1 LAG3 TMEM115 LLGL1 XKR5 PKN1 FZD1 INPP5E LGALS9C LIPI
CORO1C CD2AP RNPEP CTRL MB RND1 GYG2 ARPC1A STRIP1 STAT5A THPO OCLN STAT5B MCAM SKAP2 ARHGEF5 FAAP24 MATK CITED1 KLF2 NRP1 TIPE2 SIGLEC5 S100A9 SLAMF6
RAPGEF6 FOS CALR NDC80 KNSTRN CDK1 MYO1B DNTT PTGER1 STX19 ACKR4 TRPV4 P2RX1 RIC8A DNAJC5 FMNL3 FGF7 ST3GAL4 CORO2A LIPK TNFRSF8 ADD3 RND2 BRS3 SLC24A1
OSGEP PLCE1 RAP2A PLP2 HAUS6 CXCL16 PTGFRN GOLPH3 PARVG IFNB1 BGN LGALS9 ODAM MOB1A SLC9A3 MCU ADAM28 BCL2 SLURP1 NFATC2 NFATC1 CTNND1 CNTN1 MCOLN1 CDH2
PTPN12 TARP NMT1 CETN1 NEXN CAPNS1 RAB35 CD207 PDCD1LG2 JAK2 CD151 ADORA2A LYZL1 HIGD1C F3 LPAR3 RAB40AL TNFSF13B MPPE1 RIOK3 MOG FGF8 SSH2 F2R CYTH3
XCL1 PGAM4 KIF11 DDR1 SYTL2 APOE IL16 LMNB2 SIPA1 CD2BP2 PLG TRAK1 ERBB2 STAT6 LTC4S SH3KBP1 DENR SERPINA6 PRG2 PIK3R5 CLTA STAB1 PDE6B LGALS4 CPAP
SCARB1 LGALS3 CD101 RAB8A SGCA CORO6 INPP4B NUP42 GP6 LPAR5 C3AR1 CNTN3 EEF1A2 RAB4A KIAA1614 VAMP3 DOCK9 KIF2C DSPP PLXDC1 RIPOR2 GRAP AGER ZSCAN1 STAT1
CYRIB DUSP8 LPAR6 ESS2 LIMD1 FGF4 LCN2 TP53I3 TRPV2 TTC7A BUD13 SCARB2 GYG1 TRPV1 TSG101 SCGB3A2 SEPTIN12 CDK5 RICTOR CTSL NES NCF4 GSK3B CST11 MARK2
PTGS2 JAK3 TMSB4X MAP4K4 PANX1 ARF1 SULT1E1 SHC1 LTB4R2 SP6 TSPAN17 IGF1 NCR3 MAPKAPK2 BBS9 RASGRP4 NR0B2 MYH2 ACTN4 IL1R1 ATG7 CD164 ZYX RGS18 CLEC4C
CYTH4

Set: Uropod
A membrane projection with related cytoskeletal components at the trailing edge of a cell in the process of migrating or being activated, found on the opposite side of the cell from the leading edge or immunological synapse, respectively. (Gene Ontology, GO_0001931)
Link: http://amigo.geneontology.org/amigo/term/GO:0001931
